Disease: Skin carcinoma
Species: Homo sapiens
Database: DisGeNET, all sources
UMLS: C0699893
Class: Neoplastic Process

Score 0.1 to 0.3 (4):
MC1R IRF4 TP53 GNG2

Score below 0.1, mostly text-mined (132):
- CDKN2A (cyclin dependent kinase inhibitor 2A)
- PTGS2 (prostaglandin-endoperoxide synthase 2)
- MT-CO2 (mitochondrially encoded cytochrome c oxidase II)
- VDR (vitamin D receptor)
- XRCC1 (X-ray repair cross complementing 1)
- MTCO2P12 (MT-CO2 pseudogene 12)
- BCL2 (BCL2 apoptosis regulator)
- EGFR (epidermal growth factor receptor)
- ERCC2 (ERCC excision repair 2, TFIIH core complex helicase subunit)
- IL10 (interleukin 10)
- MDM2 (MDM2 proto-oncogene)
- PTCH1 (patched 1)
- TLR4 (toll like receptor 4)
- TNF (tumor necrosis factor)
- XRCC3 (X-ray repair cross complementing 3)
- AKT1 (AKT serine/threonine kinase 1)
- BRAF (B-Raf proto-oncogene, serine/threonine kinase)
- CTLA4 (cytotoxic T-lymphocyte associated protein 4)
- GSTT1 (glutathione S-transferase theta 1)
- MSH2 (mutS homolog 2)
- RNASEL (ribonuclease L)
- NR1H2 (nuclear receptor subfamily 1 group H member 2)
- HPGDS (hematopoietic prostaglandin D synthase)
- CD274 (CD274 molecule)
- SLCO6A1 (solute carrier organic anion transporter family member 6A1)
- GSTK1 (glutathione S-transferase kappa 1)
- MIR146A (microRNA 146a)
- BIRC5 (baculoviral IAP repeat containing 5)
- FAS (Fas cell surface death receptor)
- CCND1 (cyclin D1)
- BID (BH3 interacting domain death agonist)
- BRCA1 (BRCA1 DNA repair associated)
- BRCA2 (BRCA2 DNA repair associated)
- CD27 (CD27 molecule)
- CDC25A (cell division cycle 25A)
- CDC25B (cell division cycle 25B)
- CDC25C (cell division cycle 25C)
- CDKN2B (cyclin dependent kinase inhibitor 2B)
- CDX2 (caudal type homeobox 2)
- CCR4 (C-C motif chemokine receptor 4)
- CRABP2 (cellular retinoic acid binding protein 2)
- CRP (C-reactive protein)
- CSF2 (colony stimulating factor 2)
- CSF3 (colony stimulating factor 3)
- CTNNB1 (catenin beta 1)
- CTSK (cathepsin K)
- CYLD (CYLD lysine 63 deubiquitinase)
- CYP1A1 (cytochrome P450 family 1 subfamily A member 1)
- CYP27A1 (cytochrome P450 family 27 subfamily A member 1)
- CYP27B1 (cytochrome P450 family 27 subfamily B member 1)
- E2F1 (E2F transcription factor 1)
- EPHA1 (EPH receptor A1)
- ERBB2 (erb-b2 receptor tyrosine kinase 2)
- ERCC1 (ERCC excision repair 1, endonuclease non-catalytic subunit)
- ERCC6 (ERCC excision repair 6, chromatin remodeling factor)
- FCGRT (Fc gamma receptor and transporter)
- FHIT (fragile histidine triad diadenosine triphosphatase)
- FOXO3 (forkhead box O3)
- MTOR (mechanistic target of rapamycin kinase)
- GLI2 (GLI family zinc finger 2)
- GPX4 (glutathione peroxidase 4)
- GSTA4 (glutathione S-transferase alpha 4)
- GSTM1 (glutathione S-transferase mu 1)
- GSTP1 (glutathione S-transferase pi 1)
- HAL (histidine ammonia-lyase)
- HIF1A (hypoxia inducible factor 1 subunit alpha)
- HLA-B (major histocompatibility complex, class I, B)
- HLA-C (major histocompatibility complex, class I, C)
- HMGA1 (high mobility group AT-hook 1)
- HRAS (HRas proto-oncogene, GTPase)
- HRH2 (histamine receptor H2)
- HSD11B2 (hydroxysteroid 11-beta dehydrogenase 2)
- HTR2A (5-hydroxytryptamine receptor 2A)
- IL4R (interleukin 4 receptor)
- KRT19 (keratin 19)
- MIF (macrophage migration inhibitory factor)
- MMP11 (matrix metallopeptidase 11)
- MRC1 (mannose receptor C-type 1)
- MTHFR (methylenetetrahydrofolate reductase)
- NHS (NHS actin remodeling regulator)
- SERPINE1 (serpin family E member 1)
- PDCD1 (programmed cell death 1)
- PDGFRB (platelet derived growth factor receptor beta)
- PIK3CA (phosphatidylinositol-4,5-bisphosphate 3-kinase catalytic subunit alpha)
- PIK3CB (phosphatidylinositol-4,5-bisphosphate 3-kinase catalytic subunit beta)
- PIK3CD (phosphatidylinositol-4,5-bisphosphate 3-kinase catalytic subunit delta)
- PIK3CG (phosphatidylinositol-4,5-bisphosphate 3-kinase catalytic subunit gamma)
- PLAT (plasminogen activator, tissue type)
- PLXNA2 (plexin A2)
- KLK6 (kallikrein related peptidase 6)
- PTAFR (platelet activating factor receptor)
- RAC1 (Rac family small GTPase 1)
- RBP2 (retinol binding protein 2)
- RRBP1 (ribosome binding protein 1)
- SNAI2 (snail family transcriptional repressor 2)
- SNAI1 (snail family transcriptional repressor 1)
- STAT3 (signal transducer and activator of transcription 3)
- STAT5A (signal transducer and activator of transcription 5A)
- STAT5B (signal transducer and activator of transcription 5B)
- STAT6 (signal transducer and activator of transcription 6)
- THBS1 (thrombospondin 1)
- TNFRSF1B (TNF receptor superfamily member 1B)
- XPA (XPA, DNA damage recognition and repair factor)
- XPC (XPC complex subunit, DNA damage recognition and repair factor)
- SCLC1 (small cell cancer of the lung)
- MSC (musculin)
- LRIG2 (leucine rich repeats and immunoglobulin like domains 2)
- RCE1 (Ras converting CAAX endopeptidase 1)
- KHDRBS1 (KH RNA binding domain containing, signal transduction associated 1)
- NLRP1 (NLR family pyrin domain containing 1)
- SNW1 (SNW domain containing 1)
- PLEKHM2 (pleckstrin homology and RUN domain containing M2)
- SASH1 (SAM and SH3 domain containing 1)
- CABIN1 (calcineurin binding protein 1)
- TLR7 (toll like receptor 7)
- INPP5K (inositol polyphosphate-5-phosphatase K)
- ZMIZ1 (zinc finger MIZ-type containing 1)
- GRHL3 (grainyhead like transcription factor 3)
- ZNF410 (zinc finger protein 410)
- TRPV4 (transient receptor potential cation channel subfamily V member 4)
- SPHKAP (SPHK1 interactor, AKAP domain containing)
- CLPTM1L (CLPTM1 like)
- SHARPIN (SHANK associated RH domain interactor)
- DMKN (dermokine)
- LINC01193 (long independently transcribed non-coding RNA 1193)
- MIR31 (microRNA 31)
- CD24 (CD24 molecule)
- BCC1 (Basal cell carcinoma, susceptibility to, 1)
- MICA (MHC class I polypeptide-related sequence A)
- LOC105980073
- LOC110806263
- H3P10 (H3 histone pseudogene 10)
